FENOTEROL
Homo sapiens, DGIdb

Targets (4):
- ADRB1 (adrenoceptor beta 1): agonist; GuideToPharmacology
- ADRB2 (adrenoceptor beta 2): agonist; ChEMBL, GuideToPharmacology, PharmGKB, TEND, TTD, TdgClinicalTrial
- ADRB3 (adrenoceptor beta 3): agonist; GuideToPharmacology
- SLC22A1 (solute carrier family 22 member 1): PharmGKB
